# PARKINSONISM WITH POLYNEUROPATHY

Organism: Rattus norvegicus
Source: Rat Genome Database disease ontology annotations
Evidence codes: ISO sequence orthology

This disease is an autosomal dominant disorder characterized by asymmetrical tremor-dependent parkinsonism. The age of onset ranges from the late forties to mid-sixties, and patients have a good response to levodopa.

Genes annotated directly (1):
- Uqcrc1 (ubiquinol-cytochrome c reductase core protein 1): ISO from OMIM; ISO from ClinVar PMID:25741868

Identifier: DOID:9000233
Synonyms: PKNPY
Parent terms: is a Parkinsonism; is a polyneuropathy
